Complement Activation, Classical Pathway Mus musculus WP200
Mus musculus, Enrichr library WikiPathways 2016

Set type: genes taking part in a curated pathway
Resource: http://www.wikipathways.org/index.php/Download_Pathways

Genes (14):
C9, Cd55, C3, Hc, C7, C1s1, C8a, C8b, C1ra, C1qc, C2, C1qb, C1qa, C6
